Disease: molybdenum cofactor deficiency type A
Species: Xenopus tropicalis
Database: Alliance of Genome Resources disease annotations
Description: A molybdenum cofactor deficiency that has material basis in homozygous or compound heterozygous mutation in the MOCS1 gene on chromosome 6p21.
Identifier: DOID:0111164
Synonyms: combined deficiency of sulfite oxidase, xanthine dehydrogenase and aldehyde oxidase type A; MOCODA; MOCOD type A; molybdenum cofactor deficiency, complementation group A; SULFITE OXIDASE DEFICIENCY DUE TO MOLYBDENUM COFACTOR DEFICIENCY TYPE A
Parent terms: is a molybdenum cofactor deficiency
Evidence codes: IEA electronic annotation

Associated genes (1):
- mocs1 (molybdenum cofactor synthesis 1): implicated via orthology, IEA based on MOCS1 (Hsa), Mocs1 (Mmu)
